Gene set: TPO1
Species: Saccharomyces cerevisiae
Database: YeastEnrichr library PPI Hubs BioGRID 2018
Set type: interaction partners of the named gene

Genes (76):
- FMP45 (Fmp45p)
- PLM2 (Plm2p)
- GAS3 (putative 1,3-beta-glucanosyltransferase)
- PKP2 (protein kinase PKP2)
- DIP5 (dicarboxylic amino acid permease)
- CCR4 (CCR4-NOT core exoribonuclease subunit CCR4)
- DHH1 (DExD/H-box ATP-dependent RNA helicase DHH1)
- ERG25 (methylsterol monooxygenase)
- YBL029C-A (uncharacterized protein)
- YTP1 (Ytp1p)
- UFD4 (putative ubiquitin-protein ligase UFD4)
- SHR3 (Shr3p)
- ELO2 (fatty acid elongase ELO2)
- CUP2 (Cup2p)
- MSC3 (Msc3p)
- ALG1 (chitobiosyldiphosphodolichol beta-1,4 mannosyltransferase)
- TPO3 (spermine transporter)
- YHR140W (uncharacterized protein)
- TPO2 (spermine transporter)
- BFR1 (Bfr1p)
- INA1 (Ina1p)
- OST4 (olichyl-diphosphooligosaccharide--protein glycotransferase OST4)
- VMA3 (H(+)-transporting V0 sector ATPase subunit c)
- QDR2 (cation transporter)
- ITR1 (myo-inositol transporter ITR1)
- HNM1 (Hnm1p)
- CMR1 (Cmr1p)
- MEP3 (ammonium permease MEP3)
- SUR2 (sphingosine hydroxylase)
- TCB3 (Tcb3p)
- COS3 (Cos3p)
- PRM9 (pheromone-regulated DUP240 family protein PRM9)
- FET5 (ferroxidase FET5)
- RSA3 (Rsa3p)
- VMA16 (H(+)-transporting V0 sector ATPase subunit c'')
- PHO89 (Pho89p)
- GPI16 (GPI-anchor transamidase subunit GPI16)
- SND3 (Snd3p)
- SNL1 (Snl1p)
- PUF2 (Puf2p)
- MID2 (Mid2p)
- PDR12 (ATP-binding cassette multidrug transporter PDR12)
- MST28 (DUP240 family protein MST28)
- YLR326W (uncharacterized protein)
- RFS1 (flavodoxin-like fold family protein)
- WHI3 (mRNA-binding protein WHI3)
- VMA11 (H(+)-transporting V0 sector ATPase subunit c')
- ISW1 (chromatin-remodeling ATPase ISW1)
- YET1 (Yet1p)
- CPP3 (cysteine-rich palmitoylated domain-containing protein CPP3)
- SNQ2 (ATP-binding cassette transporter SNQ2)
- CBP4 (Cbp4p)
- HXT5 (hexose transporter HXT5)
- LDS1 (Lds1p)
- KEX2 (kexin KEX2)
- MST27 (DUP240 family protein MST27)
- GSF2 (Gsf2p)
- MUP1 (Mup1p)
- ELO3 (fatty acid elongase ELO3)
- TPK1 (cAMP-dependent protein kinase catalytic subunit TPK1)
- POM34 (Pom34p)
- CUE1 (Cue1p)
- SWE1 (tyrosine protein kinase SWE1)
- PDR5 (ATP-binding cassette multidrug transporter PDR5)
- TPO1 (polyamine transporter TPO1)
- SFK1 (Sfk1p)
- SWP1 (dolichyl-diphosphooligosaccharide-protein glycotransferase)
- HXT1 (hexose transporter HXT1)
- TCB2 (tricalbin)
- WBP1 (dolichyl-diphosphooligosaccharide-protein glycotransferase)
- IFA38 (ketoreductase)
- ERP4 (Erp4p)
- MPT5 (Mpt5p)
- SEC63 (protein-transporting protein SEC63)
- ERG3 (C-5 sterol desaturase)
- CMK1 (calmodulin-dependent protein kinase CMK1)
